# ZNF85 human tf ARCHS4 coexpression

Organism: Homo sapiens
Source: Enrichr library ARCHS4 TFs Coexp
Set type: genes whose expression correlates most with the named gene across public RNA-seq samples
Resource: http://amp.pharm.mssm.edu/archs4

Genes (299):
WNK3, PTBP2, OSGIN2, POC5, PSPH, AASDHPPT, GSTT4, ZNF849P, RP11-638L3.4, C18orf32, ATP5MC2P4, ZNF738, ERGIC2, ZNF529, PPIAP33, RPL5P30, RPSAP3, RP11-548N1.1, ZCCHC10, MMAA, RP4-612B15.2, NUP155, TMEM135, CTD-2290C23.1, RP11-220I1.4,
LPIN1, EIF3E, TPT1P5, SRSF12, RPS24P8, TMEM87B, RPL5P24, ETNK1, RP11-756A22.7, RP11-570G20.1, ZNF286A, ZIK1, FAM111A, DPP8, TAF1B, BTF3P10, TRAK2, CEP83, FRG2, ZNF100, NAA30, DTL, FAM90A2P, C2orf92, RP11-231P20.2,
SELENOF, CA5A, NAP1L3, RPS3AP30, ZDHHC15, SPATA17, RP11-791G16.2, B4GALT6, RBM27, DPRXP3, MBOAT2, DNA2, MCMDC2, CCNHP1, RP4-597J3.1, RP11-120B7.1, NBN, CTD-2228K2.2, RO60, RP11-382A20.3, NAP1L4P3, RP11-524O24.2, MRPL15, RPL5P12, ZNF382,
PRR13P5, ZNF146, RP11-214N16.2, RPSAP49, RPL7P5, RPL7AP3, ZBTB44, AC090453.1, HNRNPH1, DDX3X, DAAM1, DNAAF10, RPS3AP49, TBCK, ARL17B, CASD1, RP11-390M11.1, RPS4XP17, RPL29P19, RANBP17, NPIPB1P, NAE1, PABPC3, NIFK, SASS6,
EEF1A1P31, NPM1P13, AC009961.2, CORIN, DLEU1, RP11-120J4.1, HTR1F, TBL1XR1, TMEM220, RP3-507I15.1, ZBTB25, RPL5P1, ING3, CD38, RPL5P26, TMEM41B, SRP9, RP11-106J23.1, HNRNPA1L3, SNRPEP5, BET1, ZNF766, YY2, RPL5, HLA-L,
RPS3AP39, PRKRA, RPS3AP41, EIF1B, AK9, MMS22L, AC008914.1, CAPZA1, CD2AP, RPL17P43, SRSF6, IL18, ARHGAP12, ZFR, EEF1E1, MORF4L1, ZNF714, GPR22, ZNF596, MRFAP1L1, NACA2, TSPAN3, AP4S1, AC092641.2, EIF4E,
BCLAF1, ZNF891, RP11-262D11.2, CNOT8, CTC-451P13.1, RP3-342P20.2, API5, DPY19L2, SLC39A10, RBAK, HHEX, BAG4, MAPK1IP1L, RPSAP54, RP11-324J13.1, RPL22P11, RIMKLB, RPS2P52, NPM1P34, ASF1A, RP11-291L19.1, RPS3AP26, ZNF675, NPM1P19, ATF7IP,
NMI, MRPS6P2, SNRPE, EIF3EP1, FAM90A12, RP11-572F4.1, KIR3DX1, CERT1, FOXN2, CTB-2L9.1, PARP4P2, LRRC75A, ARF4P1, TVP23BP1, RPS6P7, GNAI3, RPL9P3, CXADR, CD164, HDAC8, LPCAT2, NAP1L1P3, RP11-7D5.2, RP11-613H2.2, RPS2P7,
ZNF470, EML5, EEF1B2P7, RPL12P17, RANP6, LA16C-306E5.1, RP1-138B7.4, RANP1, RP11-58E21.1, ZNF721, UBE2V2, RPL12P37, HLA-W, FAM90A24, AC104634.3, SLC30A6, CTC-428G20.1, RPL7P10, RPS3AP5, RFXAP, SOS2, RPL9P25, C6orf62, KLF8, RLIG1,
TRA2B, MAPK6, RAB33B, LHFPL5, RP11-215A21.2, RP11-118H4.1, RPL17P33, AC006539.2, EEF1B2P3, CSNK1A1, SETMAR, SSBP2, EEF1A1P14, C20orf96, HYAL4, R3HCC1L, GPLD1, RPS27AP1, CTD-2301A4.3, RPS2P28, UBE2SP1, RPL5P3, BEX4, RIPK2, BBOF1,
ZNF257, EID1, RP11-163G10.2, RPL13AP23, DYRK1A, RP11-153M7.3, RP11-183G22.1, YBX1P2, AC022210.2, FOXG1, MSH2, ZNF732, FBXL22, AC004556.1, CTD-2545M3.6, CDC7, RPL21P129, AC017083.2, CTA-85E5.6, ACBD3, AEBP2, GOLGA8J, KIFBP, SLC16A7, ZCCHC9,
LYRM1, RPL17P40, MRPL42, NPM1P25, RP11-1029M24.1, AP5M1, FAM221A, NPM1P18, RP11-50E11.2, CDKN2AIP, NAP1L1, TMED8, N4BP2, RP11-114H23.3, EEIG2, RP11-383G10.3, ZNF43, BTF3P11, SMIM20, NPM1P46, RP11-179H18.5, MRS2, CH17-64J14.4, RRP15
